Organism: Homo sapiens
Source: Enrichr library Azimuth Cell Types 2021
Set type: marker genes of a cell type
Resource: https://azimuth.hubmapconsortium.org/

Genes (10):
- BASP1 (brain abundant membrane attached signal protein 1)
- CD1C (CD1c molecule)
- CD74 (CD74 molecule)
- CLEC10A (C-type lectin domain containing 10A)
- ENHO (energy homeostasis associated)
- FCER1A (Fc epsilon receptor Ia)
- HLA-DPA1 (major histocompatibility complex, class II, DP alpha 1)
- HLA-DPB1 (major histocompatibility complex, class II, DP beta 1)
- HLA-DQA1 (major histocompatibility complex, class II, DQ alpha 1)
- PLD4 (phospholipase D family member 4)

Gene list: Conventional Dendritic Cell 2 2 CL0002399
